Relations of Homo sapiens COX7B2 in curated interaction databases, through Pathway Commons

COX7B2 interacts with COX4I1 (BioGRID) [PMID 33961781]; COX5B (BioGRID) [PMID 33961781]; COX6B1 (BioGRID) [PMID 33961781]; COX6C (BioGRID) [PMID 33961781]; COX7A2 (BioGRID) [PMID 33961781]; COX7A2L (BioGRID) [PMID 33961781]; HECTD3 (BioGRID) [PMID 33961781]; MBOAT7 (BioGRID) [PMID 33961781]; MT-CO1 (BioGRID) [PMID 33961781]; UQCRB (BioGRID) [PMID 33961781]; UQCRQ (BioGRID) [PMID 33961781].